# Guillouet-Gordon syndrome

Organism: Homo sapiens
Source: Alliance of Genome Resources disease annotations
Evidence codes: IAGP association of genotype and phenotype

A syndrome characterized by intellectual disability, speech delay, and/or motor delay of variable severity associated with variable combinations of craniofacial defects, anomalies of the extremities, and heart defects that has material basis in homozygous or compound heterozygous mutation in the MED16 gene on chromosome 19p13.

Associated genes (1):
- MED16 (mediator complex subunit 16): implicated, IAGP

Identifier: DOID:0070794
Synonyms: GGNS
Parent terms: is a autosomal recessive disease; is a intellectual disability; is a syndrome; is a Language Development Disorders; is a Motor Disorders
